M9NES1 (part 3 of 3)
Drosophila melanogaster, GTRD 18.06

Method: at least one ChIP-seq meta-cluster of the factor in the promoter, -1000 to +100 bp from the transcription start site

Bound genes, continued:
Mbs mbt Mccc1 Mcm10 Mcm2 Mcm5 Mcm6 Mcm7 Mco1 Mco3 MCPH1 Mcr MCU Mdh2 mdlc Mdr49 mdu mdy me31B Med MED1 MED10 MED14 MED15 MED16
MED18 MED19 MED20 MED22 MED23 MED25 MED26 MED27 MED4 MED6 MED7 MED8 MED9 Mef2 mEFG1 mEFTs mEFTu1 Megf8 mei-38 mei-P22 mei-P26 mei-W68 Meics meigo Mekk1
melt Meltrin Membrin Men Men-b Menl-1 Menl-2 MEP-1 Mer Mes2 MESK2 meso18E MESR3 MESR6 metro Mettl3 Mettl5 mew mey Mfap1 mfas Mfe2 mfrn MFS10 MFS14
MFS16 MFS17 MFS3 MFS9 Mgat1 Mgat2 Mgat3 Mgat4a Mgat4b mge mgl mGluR Mgstl Mgtor mh Mhcl mi mia mib1 mib2 Mic26-27 Mical MICU1 MICU3 mid
Mid1 mIF2 mIF3 Miga milt mim mio Mip mip120 miple1 miple2 Mipp1 mir-1 mir-1000 mir-1014 mir-1015 mir-124 mir-13a mir-13b-1 mir-14 mir-2495 mir-2496 mir-2500 mir-2501 mir-275
mir-276a mir-279 mir-280 mir-286 mir-2c mir-3 mir-303 mir-304 mir-305 mir-307a mir-308 mir-309 mir-310 mir-311 mir-312 mir-313 mir-315 mir-318 mir-31a mir-3641 mir-3643 mir-3645 mir-375 mir-4 mir-4910
mir-4912 mir-4914 mir-4918 mir-4942 mir-4949 mir-4955 mir-4957 mir-4959 mir-4962 mir-4968 mir-4973 mir-4974 mir-4978 mir-4981 mir-4984 mir-4985 mir-5 mir-6-1 mir-6-2 mir-8 mir-92a mir-9372 mir-9374 mir-9377 mir-9381
mir-9382 mir-9384 mir-9385 mir-954 mir-957 mir-958 mir-967 mir-982 mir-987 mir-994 mir-995 mir-iab-4 mira Miro mirr Mis12 Mitofilin mkg-p Mkk4 MKP-4 Mkp3 Mkrn1 Mks1 Mlc-c mld
mldr mle Mlf Mlp60A mlt MME1 Mmp2 Mms19 mms4 mmy mnd MnM Mnn1 Mnr Mnt Mo25 Mob2 Mob3 Mob4 Moca-cyp Mocs2A Mocs2B mod mod(mdg4) modSP
Moe mof moi Mondo moody mop mor mora morgue Mos Mpc1 Mpcp2 Mpp6 Mppe Mps1 mre11 mRF1 MrgBP mri mrj Mrm2 mrn mRNA-cap MRP Mrp4
Mrp5 mRpL1 mRpL10 mRpL11 mRpL12 mRpL13 mRpL15 mRpL16 mRpL17 mRpL19 mRpL2 mRpL21 mRpL22 mRpL24 mRpL27 mRpL3 mRpL32 mRpL33 mRpL34 mRpL35 mRpL37 mRpL39 mRpL4 mRpL40 mRpL41
mRpL42 mRpL43 mRpL44 mRpL45 mRpL47 mRpL48 mRpL50 mRpL52 mRpL53 mRpL55 mRpL9 mRpS11 mRpS14 mRpS16 mRpS17 mRpS21 mRpS22 mRpS24 mRpS26 mRpS28 mRpS29 mRpS30 mRpS31 mRpS6 mRpS7
mRpS9 mrt Mrtf mrva ms(3)K81 MSBP Msh6 msi msk msl-1 msl-2 msl-3 msn mspo msps Msr-110 MsR1 Mst36Fa Mst84Db Mst85C mt:ATPase6 mt:ATPase8 mt:CoII mt:lrRNA mt:ND3
mt:ND4L mt:ND5 mt:ori mt:tRNA:Ala-TGC mt:tRNA:Arg-TCG mt:tRNA:Asp-GTC mt:tRNA:Cys-GCA mt:tRNA:Glu-TTC mt:tRNA:Gly-TCC mt:tRNA:His-GTG mt:tRNA:Leu-TAA mt:tRNA:Lys-CTT mt:tRNA:N mt:tRNA:Pro-TGG mt:tRNA:Ser-GCT mt:tRNA:Ser-TGA mt:tRNA:Tyr-GTA mt:tRNA:Val-TAC Mtap mtd mTerf3 MTF-1 mtgo mth mthl1
mthl14 mthl15 mthl2 mthl8 mthl9 Mtl Mtmr6 mTor Mtp Mtpalpha MTPAP Mtpbeta Mtr4 mts mtsh mtSSB mub muc Muc12Ea mud Mul1 Mulk Mur82C mura mus201
mus301 mus312 mus81 Muted Mvd Mvk Mvl mwh Myb Mybbp1A Myc myd myo Myo10A Myo31DF Myo61F Myo81F MYPT-75D mys Mys45A Myt1 N na Naa15-16 Naa20A
Naa20B Naa30A Naa40 Naa60 Naa80 NAAT1 nab Nab2 Nacalpha nAChRalpha5 nAChRalpha7 nAChRbeta3 NaCP60E Nadk1a Nadk1b Nadk2 Nadsyn nahoda Nak nanos NANS Nap1 NaPi-III NaPi-T Nasp
NAT1 Naus Naxe Nbr Ncc69 ncd nclb Ncoa6 Nct ND-13B ND-15 ND-19 ND-20 ND-39 ND-42 ND-49 ND-51L2 ND-ACP ND-B12 ND-B14.5A ND-B14.5AL ND-B15 ND-B16.6 ND-B17 ND-B18
ND-B8 ND-MLRQ ND-MWFE ND-PDSW ND-SGDH Ndae1 Ndc1 Ndc80 Ndf NdufA3 neb Neb-cGP Nedd4 Nedd8 nej Nek2 Nelf-A NELF-B Nelf-E Nemp nemy Neos Nep1 Nep2 Nep7
Nepl17 Nepl4 Nepl7 Nepl8 nerfin-1 nero nes nesd net NetA NetB Neto Neu2 neur Nf-YA Nf-YB Nf-YC NFAT Nha2 Nhe2 Nhe3 NHP2 nht NijB NimC4
Nin ninaB ninaC ninaG Nipped-A Nipped-B Nipsnap NitFhit nito NK7.1 NKAIN nkd Nle Nlg3 nmd Nmd3 Nmda1 Nmdar2 Nmdmc Nmnat nmo Nmt Nnf1a Nnk Nnp-1
Noa36 noc Noc2 Noc3 nocte nod noi nolo nom Non1 Non2 Non3 nonA nonA-l nonC Nop10 Nop17l nop5 Nop56 Nop60B nopo Nopp140 norpA Nost not
Not1 Not11 Not3 Notum Nox Np NP15.6 Npc1a Npc2b Npc2d NPF Npl4 Nrg Nrk nrm Nrt nrv2 Nrx-1 Nrx-IV Ns1 Ns2 NSD Nse1 Nse4 Nsf2
nsl1 nst nSyb Nt5a Nt5c ntc Ntf-2 Ntf-2r Nthl1 Ntmt NTPase NtR nub Nubpl NUCB1 nudC nudE nuf Nuf2 Nufip nullo Nulp1 numb Nup153 Nup154
Nup160 Nup205 Nup214 Nup35 Nup358 Nup37 Nup43 Nup44A Nup50 Nup54 Nup58 Nup62 Nup75 Nup93-1 Nup93-2 Nup98-96 Nurf-38 nvy nw nwk nxf2 Nxf3 nxf4 O-fut2 oaf
Oamb Oatp26F Oatp58Dc Oatp74D obe Obp47b Obp50a Obp50d Obp51a Obp56a Obp83g Obp84a Obp99a Obp99b obst-G oc Ocho ocm Ocrl Octbeta1R Oda ODA-Dnal1 odd OdsH Oga
Ogdh Ogg1 ogre okr olf413 Oli omd ome onecut opa Opa1 Opbp opm Optix Or24a Or2a Or42a Or45b Or56a Or67b Or88a Orai orb orb2 Orc2
Orc3 Orc4 Orc5 Orco Orct2 orion ORMDL Orp8 Os-C Osbp OSCP1 Oseg1 Oseg2 Oseg6 osi Osi12 Osi15 Osi16 Osi17 Osi18 Osi2 Osi3 Osi8 osp OstDelta
otk otk2 OtopLa OtopLc otp out ova ovo ox OXA1L p115 p120ctn p23 p24-1 p38b p47 p53 P58IPK P5CDh1 P5cr-2 pAbp Pabp2 pad Paf-AHalpha Paics
Paip1 Paip2 Pak Pak3 Pal1 pall pan PAN2 PAN3 Panx papi PAPLA1 Papst2 par-1 par-6 para Parg Paris park parvin pasha pasi1 pasi2 Pask Past1
Pat1 path Patj Patr-1 Patronin Patsas pav Pax pb pbl Pbp95 Pc PCB Pcf11 PCID2 Pcif1 pck Pcl pcm PCNA2 pcs Pcyt1 PDCD-5 Pdcd4 Pde11
Pde8 Pde9 pdgy Pdha Pdhb Pdk Pdk1 pdm2 pdm3 Pdp Pdrg1 pds5 Pdss2 Pdxk PDZ-GEF pea peb Pect Pef PEK pelo peng Pep Pepck1 Pepck2
per Peritrophin-A pes Pex1 Pex11c Pex12 Pex13 Pex14 Pex16 Pex19 Pex2 Pex3 Pex5 Pex6 Pez Pfdn1 Pfdn5 Pfdn6 Pfrx Pgam5 Pgant1 Pgant3 Pgant4 Pgant6 Pgant7
Pgant9 PGAP1 PGAP2 Pgd Pgi Pgk Pgls Pglym78 PGRP-LD PGRP-LF PGRP-SC2 ph-d ph-p PH4alphaEFB PH4alphaPV Phae1 Phax Phb2 pHCl-2 PHDP PheRS-m Phf7 PhKgamma pho Phs
phtf phtm phu Phyhd1 phyl Pi3K21B Pi3K68D Pi4KIIalpha Pi4KIIIalpha pic PICK1 pico Picot Piezo Pif1 Pif1A Pif1B PIG-A PIG-B PIG-C PIG-H PIG-K PIG-N PIG-O PIG-Q
PIG-T PIG-Wb PIG-Z pigeon pigs Pih1D1 Pink1 Pino pins pio PIP5K59B Pis Pisd pit pita Pits Pitslre pix pk Pka-C1 Pka-C3 Pka-R1 Pka-R2 pkaap Pkc53E
Pkc98E PKD pkm Pkn Plc21C PLCXD Pld3 PlexA PlexB pll Plod Plp plu plx Plzf PMCA Pmi PMP34 Pms2 pn Pngl PNKP PNPase pnr pns
pnt pnut PNUTS Poc1 pod1 poe Pof PolA1 PolA2 PolD1 PolD3 POLDIP2 PolE1 PolE2 PolH PolI polo PolQ Polr1A Polr1D Polr1E Polr1F Polr1H Polr2A Polr2D
Polr2E Polr2F Polr2I Polr2J Polr2K Polr2L Polr2M Polr3A Polr3B Polr3C Polr3E Polr3F Polr3H Polr3I PolrMT polybromo PolZ2 Pomp Pop1 Pop2 Pop4 Pop5 por porin POSH
pot Poxm Poxn Pp1-87B Pp1-Y1 Pp1alpha-96A Pp2C1 Pp4-19C Ppa ppan Ppat-Dpck Ppcdc Ppcs Pph13 ppk13 ppk17 ppk19 ppk24 ppk29 ppk5 ppl Ppn PPO3 PPP1R15 PPP4R2r
pps Ppt1 Ppt2 PpV pr prage PRAS40 Prat Prat2 prd prd1 pre-lola-G pre-mod(mdg4)-AB pre-mod(mdg4)-AD pre-mod(mdg4)-AE pre-mod(mdg4)-B pre-mod(mdg4)-C pre-mod(mdg4)-E pre-mod(mdg4)-G pre-mod(mdg4)-H pre-mod(mdg4)-I pre-mod(mdg4)-J pre-mod(mdg4)-K pre-mod(mdg4)-L pre-mod(mdg4)-P
pre-mod(mdg4)-T pre-mod(mdg4)-U pre-mod(mdg4)-V pre-mod(mdg4)-W pre-mod(mdg4)-X pre-mod(mdg4)-Y pre-mod(mdg4)-Z prel prg Prim2 primo-1 Prip PRL-1 Prm prod promL pros Prosalpha3 Prosalpha4 Prosalpha4T1 Prosalpha5 Prosalpha6 Prosalpha7 Prosap Prosbeta1
Prosbeta2 Prosbeta2R2 Prosbeta5 Prosbeta6 Prosbeta7 Prp16 Prp19 Prp3 Prp31 Prp38 Prp39 Prp40 Prp5 Prp6 Prp8 Prps prtp Prx2 Prx3 Prx4 Prx5 Prx6b Prx6c ps Psa
Psc Psf1 Psf2 Psf3 PsGEF Psi PSMG1 psq pst Pstk ptc Pten pths Ptip PTP-ER Ptp10D Ptp4E Ptp69D Ptp99A Ptpa Ptpmeg Ptpmeg2 PTPMT1 Ptr Ptth
Ptx1 puc puf pug pum puml Pur-alpha Pura Pus1 Pus10 Pus7 put Pvf3 Pvr PVRAP pwn px pxb Pxd Pxt pyd pygo PyK Pym pyr
pyx pzg QIL1 qin qkr54B qkr58E-1 qkr58E-2 qkr58E-3 qm qsm Qsox1 qtc qua r r-l r2d2 Rab1 Rab10 Rab11 Rab14 Rab18 Rab2 Rab21 Rab23 Rab26
Rab27 Rab3-GAP Rab3-GEF Rab30 Rab39 Rab4 Rab40 Rab5 Rab6 Rab7 Rab8 Rabex-5 RabGGTa RabX1 Rac1 Rac2 Rack1 Rad23 rad50 Rad60 Rae1 Raf RAF2 RagA-B RagC-D
Rala RalGPS Ran Ranbp16 Ranbp21 RanBP3 RanGAP ranshi Rap1 Rap2l RapGAP1 ras Ras64B Ras85D RasGAP1 raskol rasp Rassf RASSF8 Rat1 rau Ravus raw Rb97D Rbbp5
Rbf Rbf2 Rbfox1 Rbm13 Rbp1-like Rbp6 Rbpn-5 Rca1 Rcc1 Rcd-1 Rcd1 Rcd4 Rcd7 rdgA rdgB rdgBbeta rdgC rdog rdx Reck RecQ5 red ReepA ReepB Reepl1
ref(2)P Ref1 Ref2 REG Reg-2 Regnase-1 regucalcin Rel Remo rempA repo Reps rept REPTOR REPTOR-BP Ret retm retn RfC3 RfC38 RfC4 RFeSP Rfk Rfx rg
Rgk2 Rgl rgr Rh3 Rh5 Rhau rhea Rheb rho rho-4 rho-5 rho-6 rho-7 Rho1 RhoBTB RhoGAP100F RhoGAP19D RhoGAP1A RhoGAP68F RhoGAP71E RhoGAP92B RhoGAP93B RhoGAPp190 RhoGDI RhoGEF2
RhoGEF3 RhoGEF4 RhoL RhoU Rhp rib Ric RIC-3 ric8a Rich rictor Rif1 Rift rig Rilpl Rim2 rin Rint1 RIOK1 RIOK2 Rip11 Ripalpha Rlb1 Rlip RluA-2
Rm62 Rme-8 RNASEK RNaseMRP:RNA RNaseX25 RNaseZ Rnb Rnf11 Rnf146 RNF220 rnh1 Rnp4F RnpS1 RnrL RnrS ro robl robls54B robo1 robo2 Roc1a Roc2 rod Roe1 rogdi
roh Rok rols Root Rop roq row Rox8 RPA1 Rpe Rph RpL10 RpL10Aa RpL10Ab RpL11 RpL12 RpL14 RpL15 RpL17 RpL18 RpL18A RpL19 RpL21 RpL22 RpL23
RpL23A RpL24 RpL24-like RpL26 RpL27 RpL27A RpL28 RpL29 RpL3 RpL30 RpL31 RpL34b RpL35 RpL35A RpL36 RpL36A RpL37-1 RpL37A RpL38 RpL39 RpL4 RpL40 RpL41 RpL5 RpL6
RpL7 RpL7-like RpL7A RpL8 RpL9 RpLP0 RpLP0-like RpLP1 RpLP2 Rpn1 Rpn10 Rpn11 Rpn13 Rpn2 Rpn5 Rpn7 Rpn8 Rpn9 Rpp20 Rpp25 Rpp30 rpr RpS10b RpS11 RpS14a
RpS14b RpS15 RpS15Aa RpS15Ab RpS16 RpS17 RpS18 RpS19a RpS19b RpS2 RpS20 RpS21 RpS23 RpS24 RpS25 RpS26 RpS27 RpS27A RpS28a RpS28b RpS29 RpS3 RpS30 RpS3A RpS4
RpS5a RpS5b RpS6 RpS8 RpS9 Rpt1 Rpt3 Rpt4 Rpt5 Rpt6 Rrp4 Rrp42 Rrp45 Rrp46 Rrp47 Rrp5 Rrp6 Rs1 Rsbp15 Rsf1 Rsph1 rst rswl rt RtcB
Rtel1 Rtf1 RtGEF Rtnl1 Rtnl2 rtv ru Rubicon rudhira rumi rump run RunxA rush rut Rx ry RYBP RyR S S-Lap2 S1P S6k S6kII S6KL
SA1 SA2 Sac1 sad Saf-B Saf6 sage SAK sala salm salr Sam-S SamDC Samtor san sand sano Sans Sap-r Sap130 Sap30 Sap47 Sar1 Sara Sardh
Sarm sas Sas-4 sau sax Saysd1 sba sbb Sbds Sbf sbm sbr sc Sc2 SC35 sca scaf6 SCaMC Scamp SCAP SCAR scaRNA:MeU2-C41 scaRNA:MeU2-G25 scaRNA:MeU5-C46 scaRNA:MeU5-G38
scaRNA:PsiU5-44 scaRNA:PsiU6-40 SCCRO SCCRO3 SCCRO4 Sce sced scf Scgalpha Scgbeta Scgdelta schlank Scm scny SCOT ScpX Scr scra scramb1 scramb2 scrib scrt Scsalpha1 Scsalpha2 ScsbetaA
ScsbetaG scu scw scyl sd Sdb Sdc SdhA SdhAL SdhB SdhBL SdhC SdhD sdk sdt Sec13 Sec16 Sec20 Sec22 Sec24AB Sec24CD Sec31 Sec5 Sec61alpha Sec61beta
Sec61gamma Sec63 Sec71 Sec8 SecCl Secp43 SecS sei sel SelG SelR Sem1 Sema1a Sema1b Sema2a Sema2b Sema5c Send2 senju sens sens-2 Septin1 Septin4 Septin5 seq
Ser SerT sesB Sesn Set Set2 Set8 Setx SF1 SF2 Sf3a1 Sf3b1 Sf3b2 Sf3b3 Sf3b5 Sf3b6 sff Sfmbt Sfp24F Sfp26Ad Sfxn1-3 Sfxn2 Sgf11 Sgf29 sgg
sgll Sgs3 Sgs5bis Sgt Sgt1 Sh3beta SH3PX1 shakB Shark Shawn Shc shd shep shf shg shi shn shot shrb Shrm shtd shv sicily sick side
side-II side-IV side-V Sidpn sif SIFaR sigmar Sik3 Sil1 sim sima simj Sin1 Sin3A sina sinu sip2 Sirt1 Sirt2 Sirt4 Sirt7 Sirup sisA Six4 siz
SK Sk2 skd Skel SKIP skl Skp2 SkpA SkpB SkpC SkpD sktl sky sl slam slbo Slbp SLC22A Slc25A46a sle slgA Slh sli slif Slik
slim Slimp SLIRP2 sll Slmap slmb slmo slo sloth1 sloth2 slou slow slp1 slp2 slpr sls Slu7 slv sm smal smash SmB SMC1 SMC2 SMC5
SMC6 SmD3 SmE SmF smg Smg5 Smg6 smid smp-30 Smr Sms SMSr Smu1 Smurf Smyd4-1 Smyd4-3 Smyd4-4 Smyd5 SmydA-6 SmydA-7 sn sna Snap29 SNCF sncRNA:128
sncRNA:204 sncRNA:430t sncRNA:438 sncRNA:641 sncRNA:649 sncRNA:CR43603 snf SNF4Agamma sni sno Snoo snoRNA:185 snoRNA:229 snoRNA:291 snoRNA:684 snoRNA:83E4-5 snoRNA:CG32479-a snoRNA:CG32479-b snoRNA:CG43051-a snoRNA:Dek-a snoRNA:gcl-a snoRNA:hts-a snoRNA:M snoRNA:Me18S-A1576 snoRNA:Me18S-A28a
snoRNA:Me18S-A425 snoRNA:Me18S-A469 snoRNA:Me18S-C1096 snoRNA:Me18S-C1366 snoRNA:Me18S-C1831 snoRNA:Me18S-C419 snoRNA:Me18S-G1620 snoRNA:Me18S-U1356a snoRNA:Me18S-U1356b snoRNA:Me18S-U1356c snoRNA:Me28S-A1322 snoRNA:Me28S-A1666a snoRNA:Me28S-A2113 snoRNA:Me28S-A3407a snoRNA:Me28S-A774a snoRNA:Me28S-A774b snoRNA:Me28S-A982a snoRNA:Me28S-C2645a snoRNA:Me28S-C2645b snoRNA:Me28S-C2645c snoRNA:Me28S-C3351 snoRNA:Me28S-C3420a snoRNA:Me28S-C3420b snoRNA:Me28S-G2017 snoRNA:Me28S-G2173
snoRNA:Me28S-G3081a snoRNA:Me28S-G3253 snoRNA:Me28S-G3255a snoRNA:Me28S-G980 snoRNA:Me28S-U2134a snoRNA:Me28S-U2134b snoRNA:Me28S-U3344a snoRNA:MeU6-A47 snoRNA:Or-aca2 snoRNA:Or-aca4 snoRNA:Or-aca5 snoRNA:Or-CD11a snoRNA:Or-CD11b snoRNA:Or-CD11c snoRNA:Psi18S-1086 snoRNA:Psi18S-110 snoRNA:Psi18S-1275 snoRNA:Psi18S-1295 snoRNA:Psi18S-1377a snoRNA:Psi18S-1377b snoRNA:Psi18S-1820 snoRNA:Psi18S-1854a snoRNA:Psi18S-301 snoRNA:Psi18S-525k snoRNA:Psi18S-920
snoRNA:Psi28S-1060 snoRNA:Psi28S-1135a snoRNA:Psi28S-1135b snoRNA:Psi28S-1135c snoRNA:Psi28S-1135d snoRNA:Psi28S-1135e snoRNA:Psi28S-1175a snoRNA:Psi28S-1232 snoRNA:Psi28S-1837a snoRNA:Psi28S-1837b snoRNA:Psi28S-1837c snoRNA:Psi28S-2444 snoRNA:Psi28S-2626 snoRNA:Psi28S-2648 snoRNA:Psi28S-291 snoRNA:Psi28S-2949 snoRNA:Psi28S-3308 snoRNA:Psi28S-3342 snoRNA:Psi28S-3436a snoRNA:Psi28S-3436b snoRNA:SC35-a snoRNA:SC35-b snoRNA:snR38:54Ec snoRNA:U14:30Ea snoRNA:U14:30Eb
snoRNA:U27:54Eb snoRNA:U3:9B snoRNA:U49:66Da snoRNA:U49:66Db Snp Snr1 Snrk snRNA:7SKa snRNA:U1:82Eb snRNA:U1:95Ca snRNA:U1:95Cb snRNA:U1:95Cc snRNA:U2:14B snRNA:U2:34ABa snRNA:U2:34ABb snRNA:U2:34ABc snRNA:U2:38ABa snRNA:U2:38ABb snRNA:U4:25F snRNA:U4:38AB snRNA:U4:39B snRNA:U5:14B snRNA:U5:23D snRNA:U5:34A snRNA:U5:35D
snRNA:U5:38ABa snRNA:U5:38ABb snRNA:U5:63BC snRNA:U6:96Aa snRNA:U6:96Ab snRNA:U6:96Ac snRNA:U7 snRNP-U1-70K snRNP-U1-C SNRPG sns Snx1 Snx16 Snx17 Snx27 Snx3 snz so sob Sobp Socs16D Socs36E sofe sog sol
solo sordd1 Sos sosie soti Sou sowah Sox102F Sox14 Sox21a Sox21b SoxN SoYb Sp1 SP1173 sp3 SP555 spab spag spartin Spase12 Spase22-23 Spase25 Spc105R Spc25
spd-2 spdi spdo SpdS Spec2 spel1 spen spg spi spict spin spir spirit Sply Spn spn-B Spn100A Spn28Db Spn42Dd Spn42De Spn43Ad Spn55B Spn77Ba Spn85F Spn88Eb
spo SPoCk spoon Spp SppL Spps Spred spri sprt Sps1 Sps2 Spt Spt-I Spt20 Spt3 spt4 Spt6 Spt7 Sptz sqd sqh Sqor squ sqz sr
Sr-CI Sr-CII sra Sras Src42A Src64B SREBP Srg3 srl Srlp sro srp Srp14 Srp19 Srp54k Srp68 Srp72 Srp9 Srrm1 Srrm234 srw Sry-alpha Sry-beta Sry-delta ss
Ssb-c31a Sse ssh Ssl1 Ssl2 ssp ssp2 ssp3 ssp5 SsRbeta Ssrp sstn Ssu72 sta stac stai Stam stan stas Stat92E stau stc stck step stet
stg stil Sting Stip1 stj stl stmA stnA stnB stops strat Strip Strn-Mlck Strump stumps sturkopf stv stwl stx sty Su(dx) su(f) Su(fu) Su(H) su(Hw)
su(sable) Su(Ste):CR42430 Su(Tpl) Su(var)2-10 Su(var)2-HP2 Su(var)3-3 Su(var)3-7 su(w[a]) Su(z)2 sub sug Sulf1 Sumo sun Sur-8 Surf4 Surf6 SuUR Suv3 sv Svil svp svr sw swa
SWIP Swip-1 swm sws Swt1 Sxl Syb syd Sym Syn1 Syn2 Synd Syngr Synj Sys1 Syt1 Syt14 Syx13 Syx16 Syx17 Syx18 Syx1A Syx6 Syx7 Syx8
T48 tacc tadr Taf1 Taf10b Taf12 Taf13 TAF1B TAF1C-like Taf2 Taf3 Taf4 Taf5 Taf6 Taf9 tai Tailor Tak1 tal-1A tal-2A tal-3A tal-AA tamo Tango10 Tango11
Tango14 Tango2 Tango4 Tango5 Tango6 Tango8 Tango9 tank tant Tao tapas Tapdelta tara Targ2 Targ3 Tasp1 tay Taz Tbc1d15-17 Tbc1d22 TBC1D5 Tbc1d8-9 Tbca Tbcc Tbcd
Tbce Tbh Tbp TBPH tbrd-3 Tcs3 tctn Tctp Tdc1 Tdg Tdrd3 tea tef tefu Teh1 Tehao tei tej temp Ten-a Ten-m Tep4 term Tes Tet
tex tey TfAP-2 Tfb1 Tfb4 TfIIA-L TfIIA-S TfIIB TfIIEalpha TfIIFbeta TfIIS Tg Tgi tgo Tgs1 THADA tho2 thoc5 thoc6 Thor thr ThrRS ths Tig Tim10
Tim17a2 Tim17b Tim17b1 Tim23 Tim8 Tim9a Tim9b timeout tin tinc tio Tip60 Tis11 Tk tko TkR86C tkv Tl tld Tlk tll Tm1 TM9SF2 TM9SF3 TM9SF4
Tmem131 Tmem18 Tmem214 TMEM216 Tmem43 Tmem63 Tmep Tmf Tmhs tmod Tmtc1 Tmtc2 Tmtc3 Tmx3 tna Tnks Tnpo Tob toc toe tok Toll-6 Toll-7 Toll-9 Tollo
Tom Tom20 Tom40 Tom7 Tom70 Tomosyn Top1 Top2 Top3beta tos tou toy TP53INP Tpc1 TpnC73F TppII Tpr2 Tpst Tpt tra tra2 Traf4 TRAM Trap1 trbd
trbl Trc8 Tre1 Treh trem Trf Trf2 Trf4-1 trh Trim9 trio Trissin Trl Trm7-32 Trm7-34 Trmt112 Trmt6 trn tRNA:Ala-AGC-2-11 tRNA:Ala-AGC-2-8 tRNA:Ala-AGC-2-9 tRNA:Ala-CGC-1-1 tRNA:Ala-CGC-1-2 tRNA:Ala-CGC-1-3 tRNA:Ala-TGC-1-1
tRNA:Arg-ACG-1-1 tRNA:Arg-ACG-1-2 tRNA:Arg-ACG-1-3 tRNA:Arg-ACG-1-4 tRNA:Arg-TCG-2-1 tRNA:Arg-TCG-2-2 tRNA:Arg-TCG-2-4 tRNA:Arg-TCT-1-1 tRNA:Asn-GTT-1-1 tRNA:Asn-GTT-1-3 tRNA:Asn-GTT-1-5 tRNA:Asn-GTT-1-6 tRNA:Asp-GTC-1-4 tRNA:Asp-GTC-1-5 tRNA:Asp-GTC-2-1 tRNA:Asp-GTC-3-1 tRNA:CR32123:Psi tRNA:Gln-CTG-1-1 tRNA:Gln-CTG-2-5 tRNA:Gln-TTG-2-1 tRNA:Glu-TTC-1-4 tRNA:Gly-GCC-1-1 tRNA:Gly-GCC-1-4 tRNA:Gly-GCC-1-5 tRNA:Gly-GCC-1-6
tRNA:Gly-GCC-1-7 tRNA:Gly-GCC-2-1 tRNA:Gly-TCC-1-1 tRNA:Gly-TCC-1-2 tRNA:His-GTG-1-2 tRNA:His-GTG-1-3 tRNA:Ile-AAT-2-1Psi tRNA:Ile-TAT-1-1 tRNA:Ile-TAT-1-2 tRNA:iMet-CAT-1-1 tRNA:iMet-CAT-1-2 tRNA:iMet-CAT-1-3 tRNA:iMet-CAT-1-4 tRNA:iMet-CAT-1-5 tRNA:Leu-AAG-1-1 tRNA:Leu-CAG-1-5 tRNA:Leu-CAG-1-6 tRNA:Leu-TAA-2-1 tRNA:Leu-TAA-4-1 tRNA:Leu-TAG-1-1 tRNA:Leu-TAG-1-2 tRNA:Lys-CTT-1-13 tRNA:Lys-CTT-1-3 tRNA:Lys-CTT-1-4 tRNA:Lys-CTT-1-5
tRNA:Lys-CTT-1-7 tRNA:Lys-CTT-1-8 tRNA:Lys-CTT-1-9 tRNA:Lys-TTT-1-1 tRNA:Met-CAT-1-1 tRNA:Met-CAT-1-2 tRNA:Met-CAT-2-1 tRNA:Phe-GAA-1-4 tRNA:Phe-GAA-1-5 tRNA:Phe-GAA-1-7 tRNA:Pro-CGG-2-3 tRNA:Pro-TGG-1-5 tRNA:Ser-CGA-1-1 tRNA:Ser-CGA-1-2 tRNA:Ser-CGA-1-4 tRNA:Ser-GCT-1-1 tRNA:Ser-GCT-2-4 tRNA:Ser-GCT-2-5 tRNA:Ser-TGA-1-1 tRNA:Ser-TGA-2-1 tRNA:Thr-AGT-1-4 tRNA:Thr-AGT-1-7 tRNA:Thr-CGT-1-2 tRNA:Thr-CGT-1-3 tRNA:Thr-TGT-2-2
tRNA:Thr-TGT-2-3 tRNA:Trp-CCA-2-2 tRNA:Tyr-GTA-1-2 tRNA:Tyr-GTA-1-7 tRNA:Tyr-GTA-1-8 tRNA:Val-AAC-2-1 tRNA:Val-AAC-2-2 tRNA:Val-AAC-2-4 tRNA:Val-CAC-1-1 tRNA:Val-CAC-2-5 tRNA:Val-TAC-1-1 trol Trp1 Trpgamma Trpm TrpRS trr Trs20 trsn trus trv trx Trx2 Trxr1 Try29F
Tsen15 Tsen2 Tsen34 Tsen54 tsg tsh tsl Tsp Tsp26A Tsp29Fb Tsp39D Tsp42Ed Tsp42Ee Tsp42Ek Tsp47F Tsp86D Tsp96F Tspo tsr Tsr1 tsu Ttc19 Ttc7 Ttd14 tth
ttk TTLL12 TTLL15 TTLL1A TTLL4A TTLL4B TTLL5 TTLL6B ttm3 ttm50 ttv tty tub Tudor-SN tum tun tup Tusp tutl tw TwdlG TwdlL TwdlN TwdlR tweek
twi twin twit twr tws twz Txl tyf tyn TyrRII TyrRS tzn U2A U2af38 U2af50 U3-55K U4-U6-60K Uba2 Uba5 Ubc2 Ubc6 Ubc84D UbcE2H UbcE2M Ube3a
Ube4A Ube4B Ubi-p5E Ubi-p63E ubl UBL3 Ubqn Ubr1 Ubr3 Ubx Uch Uch-L5 Uck Ucp4A Ucp4B udd Uev1A Ufc1 Ufd1 Ufd4 Ufl1 Ufm1 Ugalt Ugt302E1 Ugt302K1
Ugt303B2 Ugt316A1 Ugt36A1 Ugt36D1 Ugt49B2 Uhg1 Uhg2 Uhg3 Uhg4 Uhg5 Uhg8 uif Ulp1 unc unc-104 Unc-115a unc-119 unc-4 unc-5 Unc-76 Unc50 uncNacbeta unk unpg Unr
up upd1 upd2 Upf1 Upf2 upSET UQCR-11 UQCR-14 UQCR-6.4 UQCR-C1 UQCR-C2 UQCR-Q Use1 Usf ush usp Usp1 Usp10 Usp12-46 Usp15-31 Usp16-45 Usp2 Usp32 Usp39 Usp47
Usp5 Usp7 Usp8 Utx Uxt uzip Vajk1 ValRS Vamp7 Vang vap vari vas Vav veil velo VepD ver vers vex vg VGAT Vha100-2 Vha13 Vha14-1
Vha16-1 Vha16-4 Vha26 Vha36-1 Vha55 Vha68-3 VhaAC39-1 VhaAC39-2 VhaAC45 VhaM9.7-a VhaM9.7-b VhaM9.7-c VhaPPA1-1 VhaPPA1-2 VhaSFD Vhl vib vig vig2 vih vimar Vinc vir-1 vkg Vkor
vlc Vlet vls Vm26Ab Vm32E Vmat Vml vn vnd Vps13 Vps16A Vps2 Vps20 Vps24 Vps26 Vps28 Vps29 Vps33B Vps35 Vps36 Vps39 Vps4 Vps45 Vps50 Vps52
Vps60 Vps8 vret vri vsg Vsp37A Vsx1 Vsx2 Vta1 Vti1a vvl w wac wake wap wapl wash WASp waw wb Wbp2 wcd wcy wda wdb
wde wdn wdp Wdr33 Wdr37 Wdr59 Wdr62 WDR79 Wdr81 wds wech Wee1 wek wfs1 wg wge wgn whd wisp wkd wls wmd wnd Wnk Wnt10
Wnt2 Wnt4 Wnt5 wntD woc wol wor wrd wrm1 wrm2 WRNexo Wsck wtrw wts wuho wun wun2 X11L Xe7 xit XNP Xpac Xpc Xpd XRCC1
Xrcc2 Xrp1 y yata yellow-e3 yem Yeti yin yki Ykt6 YL-1 YME1L Yod1 Yp1 Yp2 Ype Ypel yps yrt Ythdc1 Ythdf ytr yuri z Z600
Zaf1 ZAP3 Zasp52 Zasp66 ZC3H3 Zcchc7 Zdhhc8 zen zen2 zetaCOP zfh1 zfh2 Zfrp8 Zif Zip102B Zip48C Zip71B Zip89B Zip99C Ziz zld Zmynd8 Zn72D ZnT35C ZnT41F
ZnT63C ZnT77C ZnT86D zormin zpg Zpr1 Zwilch Zyx
